Organism: Homo sapiens
Source: miEAA, miRTarBase mature

microRNAs (4):
- hsa-miR-125b-1-3p
- hsa-miR-30b-5p
- hsa-miR-451a
- hsa-miR-744-5p

microRNA set: FRZB
